photoreactive repair
Danio rerio, Gene Ontology annotations

The repair of UV-induced T-T, C-T and C-C dimers by directly reversing the damage to restore the original pyrimidines.

Identifier: GO:0000719
Parent terms: is a pyrimidine dimer repair
Aspect: biological process
Evidence codes: IBA biological aspect of ancestor; IDA direct assay

Genes annotated directly (2):
- cpdp (CPD photolyase): involved in, IBA
- cry-dash (cryptochrome DASH): acts upstream of or within, IDA PMID:15147276 | involved in, IBA
